Organism: Mus musculus
Source: miEAA, GO Annotations indirect mature

microRNAs (191):
mmu-let-7b-5p, mmu-miR-103-3p, mmu-miR-107-3p, mmu-miR-1187, mmu-miR-1192, mmu-miR-1193-3p, mmu-miR-1195, mmu-miR-1198-5p, mmu-miR-1199-5p, mmu-miR-122-5p, mmu-miR-1224-5p, mmu-miR-124-3p, mmu-miR-1264-3p, mmu-miR-129-1-3p, mmu-miR-129-2-3p, mmu-miR-129-5p, mmu-miR-1306-5p, mmu-miR-130a-3p, mmu-miR-130b-3p, mmu-miR-136-5p, mmu-miR-139-5p, mmu-miR-145a-5p, mmu-miR-148a-3p, mmu-miR-148b-3p, mmu-miR-149-5p,
mmu-miR-152-3p, mmu-miR-15a-5p, mmu-miR-15b-5p, mmu-miR-16-5p, mmu-miR-17-5p, mmu-miR-181a-5p, mmu-miR-181b-5p, mmu-miR-181c-5p, mmu-miR-181d-5p, mmu-miR-1843a-5p, mmu-miR-185-5p, mmu-miR-188-3p, mmu-miR-1896, mmu-miR-1906, mmu-miR-1907, mmu-miR-190a-5p, mmu-miR-190b-5p, mmu-miR-1933-3p, mmu-miR-1941-5p, mmu-miR-1943-5p, mmu-miR-1953, mmu-miR-1958, mmu-miR-195a-5p, mmu-miR-1960, mmu-miR-1967,
mmu-miR-1968-5p, mmu-miR-199a-3p, mmu-miR-199b-3p, mmu-miR-19a-3p, mmu-miR-19b-3p, mmu-miR-1b-5p, mmu-miR-214-3p, mmu-miR-216a-5p, mmu-miR-223-3p, mmu-miR-24-3p, mmu-miR-26a-5p, mmu-miR-26b-5p, mmu-miR-296-5p, mmu-miR-297a-5p, mmu-miR-297b-3p, mmu-miR-297b-5p, mmu-miR-297c-3p, mmu-miR-297c-5p, mmu-miR-301a-3p, mmu-miR-301b-3p, mmu-miR-302c-3p, mmu-miR-3062-5p, mmu-miR-3063-3p, mmu-miR-3064-5p, mmu-miR-3065-5p,
mmu-miR-3066-5p, mmu-miR-3067-5p, mmu-miR-3082-5p, mmu-miR-3085-3p, mmu-miR-3087-3p, mmu-miR-3088-3p, mmu-miR-3089-5p, mmu-miR-3097-3p, mmu-miR-30e-5p, mmu-miR-3100-3p, mmu-miR-3102-5p, mmu-miR-322-5p, mmu-miR-324-3p, mmu-miR-329-3p, mmu-miR-335-3p, mmu-miR-337-3p, mmu-miR-338-3p, mmu-miR-340-5p, mmu-miR-342-3p, mmu-miR-342-5p, mmu-miR-344d-3p, mmu-miR-344e-3p, mmu-miR-3470a, mmu-miR-3470b, mmu-miR-3473a,
mmu-miR-3474, mmu-miR-34b-5p, mmu-miR-3572-3p, mmu-miR-361-5p, mmu-miR-362-3p, mmu-miR-362-5p, mmu-miR-363-5p, mmu-miR-377-3p, mmu-miR-378a-3p, mmu-miR-3965, mmu-miR-3967, mmu-miR-410-3p, mmu-miR-411-5p, mmu-miR-425-5p, mmu-miR-434-3p, mmu-miR-452-3p, mmu-miR-453, mmu-miR-465a-5p, mmu-miR-465b-5p, mmu-miR-465c-5p, mmu-miR-466a-3p, mmu-miR-466a-5p, mmu-miR-466b-3p, mmu-miR-466c-3p, mmu-miR-466d-3p,
mmu-miR-466d-5p, mmu-miR-466e-3p, mmu-miR-466e-5p, mmu-miR-466f-3p, mmu-miR-466i-3p, mmu-miR-466i-5p, mmu-miR-466k, mmu-miR-466l-3p, mmu-miR-466l-5p, mmu-miR-466m-3p, mmu-miR-466n-3p, mmu-miR-466o-3p, mmu-miR-466p-3p, mmu-miR-466p-5p, mmu-miR-466q, mmu-miR-467b-3p, mmu-miR-467c-3p, mmu-miR-467d-3p, mmu-miR-467e-3p, mmu-miR-467f, mmu-miR-467g, mmu-miR-494-3p, mmu-miR-495-3p, mmu-miR-497a-5p, mmu-miR-5098,
mmu-miR-5099, mmu-miR-5101, mmu-miR-5108, mmu-miR-511-3p, mmu-miR-5113, mmu-miR-5121, mmu-miR-5135, mmu-miR-539-5p, mmu-miR-541-5p, mmu-miR-542-3p, mmu-miR-568, mmu-miR-590-3p, mmu-miR-654-3p, mmu-miR-665-3p, mmu-miR-669b-5p, mmu-miR-669c-3p, mmu-miR-669f-3p, mmu-miR-669m-3p, mmu-miR-686, mmu-miR-692, mmu-miR-7013-3p, mmu-miR-703, mmu-miR-706, mmu-miR-709, mmu-miR-712-5p,
mmu-miR-717, mmu-miR-721, mmu-miR-7217-5p, mmu-miR-743a-3p, mmu-miR-743b-3p, mmu-miR-758-3p, mmu-miR-760-5p, mmu-miR-761, mmu-miR-764-5p, mmu-miR-7a-5p, mmu-miR-7b-5p, mmu-miR-802-5p, mmu-miR-873a-5p, mmu-miR-880-3p, mmu-miR-882, mmu-miR-9-5p

microRNA set: intracellular protein transport (GO:0006886)
